Gene list: 17312329-SuppTable3
Species: Homo sapiens
Database: Harmonizome dataset GeneSigDB Published Gene Signatures
Study: PMID:17312329
Link: http://genesigdb.org/genesigdb/signaturedetail.jsp?signatureId=17312329-SuppTable3
Set type: PubMedID
Association: gene-PubMedID associations by PubMedID of publication reporting gene signature
Measurement: association by data aggregation

Genes (67):
- RASGRP1 (RAS guanyl releasing protein 1)
- SPARC (secreted protein acidic and cysteine rich)
- NRXN3 (neurexin 3)
- MMRN1 (multimerin 1)
- MYO10 (myosin X)
- PTP4A3 (protein tyrosine phosphatase 4A3)
- GAS6 (growth arrest specific 6)
- PBX3 (PBX homeobox 3)
- AMH (anti-Mullerian hormone)
- CIITA (class II major histocompatibility complex transactivator)
- IL15 (interleukin 15)
- CAST (calpastatin)
- EMP2 (epithelial membrane protein 2)
- RAB27A (RAB27A, member RAS oncogene family)
- HLA-DRB1 (major histocompatibility complex, class II, DR beta 1)
- MUC4 (mucin 4, cell surface associated)
- CRADD (CARD and death domain containing adaptor protein)
- NUCB2 (nucleobindin 2)
- SLC35D2 (solute carrier family 35 member D2)
- GAB1 (GRB2 associated binding protein 1)
- XBP1 (X-box binding protein 1)
- MTSS1 (MTSS I-BAR domain containing 1)
- KLF12 (KLF transcription factor 12)
- PON2 (paraoxonase 2)
- TNFRSF1B (TNF receptor superfamily member 1B)
- EMP1 (epithelial membrane protein 1)
- FYN (FYN proto-oncogene, Src family tyrosine kinase)
- ENG (endoglin)
- MYO1B (myosin IB)
- CDC42EP3 (CDC42 effector protein 3)
- ADGRG1 (adhesion G protein-coupled receptor G1)
- TTN (titin)
- KLF7 (KLF transcription factor 7)
- ARAP2 (ArfGAP with RhoGAP domain, ankyrin repeat and PH domain 2)
- LRCH1 (leucine rich repeats and calponin homology domain containing 1)
- CCN3 (cellular communication network factor 3)
- RCN2 (reticulocalbin 2)
- PRDX2 (peroxiredoxin 2)
- CTNND1 (catenin delta 1)
- LY9 (lymphocyte antigen 9)
- TJP2 (tight junction protein 2)
- SEMA6A (semaphorin 6A)
- ABL1 (ABL proto-oncogene 1, non-receptor tyrosine kinase)
- CRIM1 (cysteine rich transmembrane BMP regulator 1)
- CD200 (CD200 molecule)
- CNN3 (calponin 3)
- SSX2IP (SSX family member 2 interacting protein)
- SLC2A5 (solute carrier family 2 member 5)
- SCHIP1 (schwannomin interacting protein 1)
- HLA-DOA (major histocompatibility complex, class II, DO alpha)
- CTDSPL (CTD small phosphatase like)
- CCN2 (cellular communication network factor 2)
- PKIG (cAMP-dependent protein kinase inhibitor gamma)
- HBS1L (HBS1 like translational GTPase)
- ANXA4 (annexin A4)
- MAN1A1 (mannosidase alpha class 1A member 1)
- CD83 (CD83 molecule)
- FZD6 (frizzled class receptor 6)
- TAPBPL (TAP binding protein like)
- HLA-DQA1 (major histocompatibility complex, class II, DQ alpha 1)
- PECAM1 (platelet and endothelial cell adhesion molecule 1)
- SH3BP5 (SH3 domain binding protein 5)
- CGRRF1 (cell growth regulator with ring finger domain 1)
- LOX (lysyl oxidase)
- ITGA5 (integrin subunit alpha 5)
- HLA-DPA1 (major histocompatibility complex, class II, DP alpha 1)
- TRAM2 (translocation associated membrane protein 2)
